Organism: Drosophila melanogaster
Source: Gene Ontology annotations
Aspect: biological process
Evidence codes: IMP mutant phenotype

Genes annotated directly (2):
- ths (thisbe): involved in, IMP PMID:22609944
- pyr (pyramus): involved in, IMP PMID:22609944

GO term: myoblast migration
The orderly movement of a myoblast from one site to another, often during the development of a multicellular organism. A myoblast is a cell type that, by fusion with other myoblasts, gives rise to the myotubes that eventually develop into skeletal muscle fibers.
Identifier: GO:0051451
Parent terms: is a muscle cell migration
